GO term: hydrolase activity, acting on ester bonds
Species: Candidozyma auris
Database: Gene Ontology annotations
Description: Catalysis of the hydrolysis of any ester bond.
Identifier: GO:0016788
Synonyms: esterase activity
Parent terms: is a hydrolase activity
Child terms with annotated genes: single-stranded DNA endonuclease activity (3); exonuclease activity (28); sulfuric ester hydrolase activity (1); lipase activity (32); thiolester hydrolase activity (4); DNA endonuclease activity, producing 5'-phosphomonoesters (3); DNA endonuclease activity, producing 3'-phosphomonoesters (1); RNA endonuclease activity producing 5'-phosphomonoesters, hydrolytic mechanism (12); double-stranded RNA-specific ribonuclease activity (9); phosphoric ester hydrolase activity (102); flap endonuclease activity (1); carboxylic ester hydrolase activity (41)
Aspect: molecular function
Evidence codes: IEA electronic annotation

Genes annotated directly: enables, IEA (11):
B9J08_001874, B9J08_002569, B9J08_003506, B9J08_003680, B9J08_004253, B9J08_005146, CJI97_001753, CJI97_002643, CJI97_003755, CJI97_004219, CJI97_005230

Further genes annotated to more specific terms (202):
CJI97_000133, B9J08_001890, B9J08_003820, B9J08_002826, B9J08_003753, PDE2, B9J08_002051, B9J08_003541, CJI97_002113, CJI97_002714, B9J08_004857, B9J08_001355, B9J08_002070, B9J08_004176, B9J08_000691, B9J08_002284, B9J08_004858, CJI97_000024, B9J08_003876, CJI97_004240, B9J08_001489, B9J08_002791, CJI97_003694, B9J08_000244, CJI97_000307,
B9J08_005135, CJI97_005046, CJI97_002516, B9J08_004235, B9J08_004173, CJI97_002870, CJI97_004731, B9J08_004172, CJI97_000684, B9J08_002115, CJI97_002410, B9J08_003983, CJI97_000544, B9J08_001868, CJI97_003580, CJI97_003945, B9J08_002336, CJI97_002305, B9J08_003923, CJI97_004461, CJI97_005219, CJI97_004480, CJI97_001115, B9J08_004636, B9J08_003795,
CJI97_003208, CJI97_002306, B9J08_004111, CJI97_002224, B9J08_001613, CJI97_004676, B9J08_000683, CJI97_002349, B9J08_003915, CJI97_001542, CJI97_002459, CJI97_002704, CJI97_001861, CJI97_002116, B9J08_002975, B9J08_000933, B9J08_003576, CJI97_003982, CJI97_001827, B9J08_004417, B9J08_004042, CJI97_003560, CJI97_002881, CJI97_002535, CJI97_000692,
CJI97_001896, B9J08_000768, B9J08_004177, CJI97_003357, B9J08_000307, B9J08_001624, B9J08_004812, CJI97_003061, B9J08_003383, B9J08_003740, CJI97_002214, B9J08_002299, B9J08_004859, B9J08_002033, B9J08_005052, CJI97_004595, CJI97_004718, PDE1, B9J08_005163, CJI97_000105, B9J08_005060, CJI97_000875, CJI97_004239, CJI97_000377, CJI97_005505,
CJI97_004894, CJI97_003691, CJI97_000345, B9J08_002554, CJI97_004593, B9J08_004155, CJI97_003568, B9J08_003186, B9J08_004010, CJI97_004816, B9J08_004868, B9J08_004039, B9J08_004409, CJI97_005494, CJI97_002426, CJI97_002094, B9J08_004398, CJI97_001490, CJI97_003156, CJI97_002529, B9J08_004962, B9J08_000504, B9J08_001798, CJI97_003881, CJI97_003569,
CJI97_003948, CJI97_002261, B9J08_000017, B9J08_003488, CJI97_004300, CJI97_005136, CNA1, CJI97_003985, CJI97_000998, CJI97_004013, B9J08_002283, B9J08_001675, CJI97_000726, CJI97_001703, B9J08_002651, B9J08_004156, B9J08_001034, CJI97_005218, B9J08_003749, CJI97_002904, B9J08_003444, B9J08_001295, B9J08_003486, B9J08_004734, B9J08_002377,
CJI97_002846, CJI97_004241, B9J08_003809, B9J08_003873, CJI97_001308, CJI97_003893, CJI97_005144, B9J08_000200, CJI97_004716, B9J08_001855, CJI97_003649, CJI97_004293, CJI97_004711, CJI97_005247, B9J08_004259, B9J08_002352, CJI97_000203, B9J08_000857, B9J08_004776, CJI97_004098, CJI97_003823, B9J08_002848, CJI97_004237, CJI97_001922, B9J08_002814,
CJI97_002384, B9J08_003621, CJI97_003518, B9J08_002888, B9J08_005411, B9J08_001614, CJI97_005462, B9J08_001064, CJI97_000505, CJI97_000769, B9J08_003865, CJI97_004003, B9J08_001607, CJI97_004174, CJI97_001054, CJI97_000562, CJI97_001826, CJI97_004236, B9J08_003171, B9J08_003187, B9J08_002661, CJI97_004220, B9J08_003618, B9J08_001765, B9J08_004175,
CJI97_003340, CJI97_001686
